GO term: acetylcholine transport
Species: Caenorhabditis elegans
Database: Gene Ontology annotations
Description: The directed movement of acetylcholine into, out of or within a cell, or between cells, by means of some agent such as a transporter or pore. Acetylcholine is an acetic acid ester of the organic base choline and functions as a neurotransmitter, released at the synapses of parasympathetic nerves and at neuromuscular junctions.
Identifier: GO:0015870
Parent terms: is a nitrogen compound transport; is a acetate ester transport
Child terms with annotated genes: acetylcholine secretion (2)
Aspect: biological process
Evidence codes: IDA direct assay; IMP mutant phenotype; ISS sequence or structural similarity; NAS non-traceable author statement

Genes annotated directly (5):
- stn-1 (Syntrophin-1): involved in, IMP PMID:14499607
- unc-17 (Vesicular acetylcholine transporter unc-17): involved in, NAS PMID:8342028; ISS PMID:8342028
- dys-1 (Dystrophin;Dystrophin-1): involved in, IMP PMID:9933302
- snf-6 (Sodium-dependent acetylcholine transporter): involved in, IDA PMID:15318222
- unc-26 (Synaptojanin): involved in, IMP PMID:10931870

Further genes annotated to more specific terms (2):
egl-21, fat-3
